# CUX2 (cut like homeobox 2)

Organism: Homo sapiens
Source: ChEA3 tissue library, pancreas
Content: genes co-expressed with the factor in samples of this tissue

Co-expressed genes (300):
ADCY8 LRRC7 SFRP5 KCND2 MRS2 GABRA2 GABRA4 LYPD6 ZNF804B RP11-468N14.6 GABRB1 SMIM10L2B SCUBE3 RP11-344E13.1 ARHGAP36 GALNT1 HTR1E OR8S1 FSTL1 PTPRG COL4A5 RP13-644M16.1 AP000438.4 PHOX2A ANKRD1
MEX3A PCDHB2 PRDM16 AJAP1 FTH1P15 CLDN6 CTNND2 WNT2B ANOS1 RP11-810H18.1 FRAS1 STOML3 RASSF9 LAYN COL4A6 OR7L1P PCDHGB4 ADAMTS16 GGTLC1 ADGRL2 CNTNAP2 SMIM10L2A PBX1 WWC2 LRRN1
NLGN4X LYPD6B TMCC1 CADM4 RP11-959F10.6 MYCN RP11-174O3.1 RP11-350D17.3 RPS20P21 ENC1 SBK1 EPHA6 SNRPCP8 SLC19A3 MFAP2 FILIP1L SINHCAF LYPD1 C1orf198 NRG3 CCN2 SPMIP5 HEPH KDM5B TBX10
KDM6A PLD1 LL0XNC01-221F2.2 DNM1P28 SLC49A4 TCF7L1 AASS DEFT1P2 IGSF3 CER1 IL6STP1 DPYSL4 TGIF2 BMF ZNF532 ACSM3 SSC4D OLFML3 ARID3A LAMA1 RP11-373D7.1 OR6T1 PLAGL2 OR10G7 PURG
B3GALT1 OR4D5 TEAD2 REC8 MYH10 CBX2 SLC2A14 COL11A1 NUDT19P3 SRD5A2 EYA4 LRRN2 C19orf84 MMP15 CCDC8 ARID3B IGF2BP1 ST6GALNAC3 AC104131.1 MARCKSL1 SLC30A10 IGDCC3 ADGRL3 MRPL50P2 ADAMTS7
GUCY1A2 IL1RAP NXPH2 COL18A1 CD276 CTD-3074O7.11 CH507-152C13.3 WASF3 MOXD1 KDM4A GYG2 TYRO3 RP13-444K19.1 GPRIN2 SLC22A10 HMGA2 TRIM24 LPCAT1 DBN1 CTD-2005D20.1 HS3ST5 RBFOX2 GPC6 CRACD TTYH1
CTPS2 PCDHA14 PAPSS1 ITM2C ST3GAL5 TSPAN6 NLRP2 PLCD1 FZD5 SMO CALB1 VEZT GATA6 SEMA6A PRR5-ARHGAP8 SERTM2 FGFR2 NAP1L1P1 AMOT HIC2 TRAV34 PCDHA10 DPP3P2 PON2 TUBB4A
TBC1D16 PDE3A RAB11FIP4 CDH3 CDX2 GTF2IP4 SSBP3 ART5 QPRT COL4A2 LIN28A SOX11 TEX47 TMEM200B SULT1E1 DPY19L3 ZC4H2 APELA PBX2 NYNRIN TNFRSF19 VANGL2 MAP3K1 PLEKHM3 MACROH2A2
GSDME GNG5 MESTP1 FGFR3 ZBED4 NREP FOXA1 RHOU C2orf72 ZSCAN2 ZDHHC20P4 RNFT1P3 GAL3ST3 ADGRA3 TCAF1 NINL SULT1C4 PTPRD PRKX NLGN2 FGFRL1 NRXN3 CDH6 FBLN1 MOB3B
CDH2 SLC2A3 BRSK1 HNF1B SELENOV LINGO1 SRP9P1 CD24 RNASEH1P2 CTD-2054N24.1 PXDN PARD6G ERP27 RNASEH1P1 CLDN19 ZBTB39 DNMT3A BICC1 OR7E136P SMARCC1 ADGRG6 HYAL2 VGLL4 GPR161 DLC1
EFEMP2 SLC22A31 ZNF738 NRK AC009945.4 C2CD4C LAMB1 GDF11 JPH3 FBXL7 MYBPC3 RBM15B L1TD1 PARD3B NDST1 SLC7A7 EPHA7 RP11-124G5.2 MEIS3P2 SH3BP4 KCTD16 SVOPL NUAK2 BCL7A LARGE1
HNRNPUP1 ARF4P4 DIPK2A FKBP1AP3 LINC00265-2P SLC22A23 RTN4RL1 TET3 FBN3 KRTAP26-1 ATP12A PCDHGB6 HCN4 MN1 JAG1 UBTD2 TLE1 RP11-51L5.7 MAGI1 CKAP4 GNRHR2P1 PCDHA11 ZMYM3 ZNF362 PROM1
